257 min post first-cleavage Ce
Caenorhabditis elegans, WormBase development annotations

The time period encompassing the 257th minute post first cleavage at 20 Centigrade with respect to Sulston's lineage tree.

Identifier: WBls:0000368
Parent terms: is a occurrent; is a C. elegans life stage occurring during gastrulation; part of gastrulating embryo Ce

Genes expressed at this stage: WBPaper00040986 (85):
- pgp-3 (Multidrug resistance protein pgp-3)
- tbx-35 (T-box transcription factor tbx-35)
- cep-1 (Transcription factor cep-1)
- mir-57 (ncRNA)
- alr-1 (Homeobox ARX homolog alr-1)
- tlp-1 (Zinc finger protein tlp-1)
- elt-1 (GATA-type domain-containing protein;Transcription factor elt-1)
- pal-1 (Homeobox protein pal-1)
- ceh-36 (Homeobox protein ceh-36)
- rad-54.L2 (Helicase ARIP4;Helicase ATP-binding domain-containing protein)
- lsy-27 (Zinc finger protein lsy-27)
- pha-4 (Defective pharyngeal development protein 4)
- T22C8.3 (C2H2-type domain-containing protein)
- lin-26 (Transcription factor lin-26)
- hlh-3 (Helix-loop-helix protein 3)
- ceh-41 (Homeobox domain-containing protein)
- dpy-31 (Zinc metalloproteinase dpy-31)
- nfyb-1 (Nuclear transcription factor Y subunit nfyb-1)
- unc-130 (Forkhead box protein unc-130)
- nhr-49 (NR LBD domain-containing protein;Nuclear hormone receptor family member nhr-49)
- dpl-1 (Transcription factor dpl-1)
- mab-5 (Homeobox protein mab-5)
- C50F7.5 (Basic proline-rich protein)
- attf-4 (AT hook-containing protein attf-4)
- tbx-9 (T-box transcription factor tbx-9)
- gadr-1 (pseudo)
- dhhc-10 (Palmitoyltransferase)
- mnm-2 (Zinc finger protein mnm-2)
- sdz-28 (BTB domain-containing protein)
- sma-9 (Transcription factor sma-9)
- elt-6 (Transcription factor elt-6)
- lin-11 (Protein lin-11)
- eor-1 (C2H2-type domain-containing protein;Zinc finger protein)
- C25D7.10 (TPT domain-containing protein)
- ama-1 (DNA-directed RNA polymerase II subunit RPB1)
- nhr-23 (Nuclear hormone receptor family member nhr-23)
- tps-2 (Alpha,alpha-trehalose-phosphate synthase;Trehalose-6-phosphate phosphatase C-terminal domain-containing protein)
- egl-27 (Egg-laying defective protein 27;GATA-type domain-containing protein)
- rbm-26 (C3H1-type domain-containing protein;RRM domain-containing protein)
- tbx-11 (Putative T-box protein 11)
- pbrm-1 (Bromo domain-containing protein;HMG box domain-containing protein)
- moe-3 (CCCH-type zinc finger protein moe-3)
- ceh-6 (Homeobox protein ceh-6)
- hlh-26 (Helix-loop-helix protein 26)
- saeg-2 (Suppressor of activated egl-4 protein 2)
- B0310.2 (C2H2-type domain-containing protein;Putative zinc finger protein B0310.2)
- ceh-21 (Homeobox protein ceh-21)
- pros-1 (Homeobox protein prospero homolog 1)
- fkh-4 (Forkhead box protein fkh-4)
- glp-1 (glp-1/Notch intracellular domain)
- sdz-38 (C2H2-type domain-containing protein)
- swsn-7 (ARID domain-containing protein;SWI/SNF chromatin remodeling complex subunit swsn-7)
- cnd-1 (Neurogenic differentiation factor 1)
- F16B12.6 (DUF7747 domain-containing protein)
- R144.3 (C2H2-type domain-containing protein)
- dsl-1 (Delta-like protein dsl-1)
- vab-7 (Homeobox protein vab-7)
- nhr-67 (Nuclear hormone receptor family member nhr-67)
- mep-1 (MOG interacting and ectopic P-granules protein 1)
- die-1 (C2H2-type domain-containing protein)
- sup-37 (C2H2-type domain-containing protein)
- pax-3 (Paired box protein 3 homolog)
- nhr-171 (Nuclear receptor domain-containing protein)
- hlh-16 (BHLH domain-containing protein)
- eef-1A.1 (Elongation factor 1-alpha)
- myrf-2 (Myelin regulatory factor homolog 2, N-terminal)
- hlh-1 (Myoblast determination protein 1 homolog)
- lin-39 (Homeobox protein lin-39)
- ceh-43 (Homeobox domain-containing protein;Homeobox protein ceh-43)
- tbx-8 (T-box transcription factor tbx-8)
- nhr-69 (Nuclear hormone receptor family member nhr-69)
- egl-5 (Homeobox protein egl-5)
- nhr-68 (NR LBD domain-containing protein;Nuclear hormone receptor family member nhr-68)
- cdc-5L (Cell division cycle 5-like protein)
- ges-1 (Gut esterase 1)
- ceh-32 (Homeobox protein ceh-32)
- nhr-79 (Nuclear hormone receptor family member nhr-79;Nuclear receptor domain-containing protein)
- nhr-25 (Nuclear hormone receptor family member nhr-25)
- hnd-1 (Hand transcription factor 1)
- F21D5.9 (C2H2-type domain-containing protein)
- madf-10 (MADF domain-containing protein)
- ceh-16 (Homeobox protein engrailed-like ceh-16)
- lin-32 (Protein lin-32)
- zip-8 (bZIP transcription factor 8)
- nhr-2 (Nuclear hormone receptor family member nhr-2)
